# spinal cord motor neuron cell fate specification

Organism: Homo sapiens
Source: Harmonizome dataset GO Biological Process Annotations
Set type: biological process
Association: gene-biological process associations from curated gene annotations
Measurement: association by literature curation

The process in which a cell becomes capable of differentiating autonomously into a motor neuron in an environment that is neutral with respect to the developmental pathway. (Gene Ontology, GO_0021520)

Genes (7):
HOXC10 OLIG3 ISL1 MNX1 HOXD10 ISL2 LHX3

Link: http://amigo.geneontology.org/amigo/term/GO:0021520
